# regulation of mast cell activation involved in immune response

Organism: Homo sapiens
Source: Harmonizome dataset GO Biological Process Annotations
Set type: biological process
Association: gene-biological process associations from curated gene annotations
Measurement: association by literature curation

Any process that modulates the frequency, rate, or extent of mast cell activation as part of an immune response. (Gene Ontology, GO_0033006)

Genes (27):
STXBP2, VAMP2, FCER1A, HMOX1, FER, GAB2, MS4A2, ADORA3, FOXF1, FGR, SNX6, VAMP7, ADORA2B, PDPK1, CD300A, FCER1G, SYK, LYN, IL13, UNC13D, CRHR1, FES, FERRY3, RABGEF1, SNX4,
VAMP8, VAMP3

Link: http://amigo.geneontology.org/amigo/term/GO:0033006
